Organism: Mus musculus (genes given as human orthologs)
Source: Harmonizome dataset MPO Gene-Phenotype Associations
Set type: phenotype
Association: gene-phenotype associations from phenotyping studies of knockout mice
Measurement: association by various assays depending on phenotype

Genes (56):
- AGRN (agrin)
- ALDH5A1 (aldehyde dehydrogenase 5 family member A1)
- ARX (aristaless related homeobox)
- ATCAY (ATCAY kinesin light chain interacting caytaxin)
- ATXN7 (ataxin 7)
- BSN (bassoon presynaptic cytomatrix protein)
- CACNA1A (calcium voltage-gated channel subunit alpha1 A)
- CACNA2D2 (calcium voltage-gated channel auxiliary subunit alpha2delta 2)
- CACNB4 (calcium voltage-gated channel auxiliary subunit beta 4)
- CCR10 (C-C motif chemokine receptor 10)
- CIT (citron rho-interacting serine/threonine kinase)
- CLCN1 (chloride voltage-gated channel 1)
- CNTNAP1 (contactin associated protein 1)
- CSTB (cystatin B)
- DST (dystonin)
- DYNC1H1 (dynein cytoplasmic 1 heavy chain 1)
- EFHC1 (EF-hand domain containing 1)
- EPM2A (EPM2A glucan phosphatase, laforin)
- GAD2 (glutamate decarboxylase 2)
- GAN (gigaxonin)
- GLRA1 (glycine receptor alpha 1)
- GLRB (glycine receptor beta)
- GRID2 (glutamate ionotropic receptor delta type subunit 2)
- GRM1 (glutamate metabotropic receptor 1)
- HMX2 (H6 family homeobox 2)
- HMX3 (H6 family homeobox 3)
- HOXA1 (homeobox A1)
- HOXC8 (homeobox C8)
- HTRA2 (HtrA serine peptidase 2)
- HYDIN (HYDIN axonemal central pair apparatus protein)
- ITPR1 (inositol 1,4,5-trisphosphate receptor type 1)
- KCNA1 (potassium voltage-gated channel subfamily A member 1)
- KCNC2 (potassium voltage-gated channel subfamily C member 2)
- KCNJ11 (potassium inwardly rectifying channel subfamily J member 11)
- KCNQ1 (potassium voltage-gated channel subfamily Q member 1)
- KCNV1 (potassium voltage-gated channel modifier subfamily V member 1)
- LAMA2 (laminin subunit alpha 2)
- MYO5A (myosin VA)
- NEU1 (neuraminidase 1)
- NHLRC1 (NHL repeat containing E3 ubiquitin protein ligase 1)
- NPAS4 (neuronal PAS domain protein 4)
- NRP2 (neuropilin 2)
- PCMT1 (protein-L-isoaspartate (D-aspartate) O-methyltransferase)
- PLAUR (plasminogen activator, urokinase receptor)
- PPARGC1A (PPARG coactivator 1 alpha)
- PPT1 (palmitoyl-protein thioesterase 1)
- PPT2 (palmitoyl-protein thioesterase 2)
- RELN (reelin)
- RYR1 (ryanodine receptor 1)
- SCN8A (sodium voltage-gated channel alpha subunit 8)
- SGCE (sarcoglycan epsilon)
- SLC6A5 (solute carrier family 6 member 5)
- SLC7A10 (solute carrier family 7 member 10)
- SNAP25 (synaptosome associated protein 25)
- TFAP2B (transcription factor AP-2 beta)
- USP14 (ubiquitin specific peptidase 14)

Gene list: muscle spasm
an involuntary and often painful muscle contraction or cramps having a number of causes ranging from nutritional deficiency to serious nervous system conditions (Mammalian Phenotype Ontology, MP_0000743)
Link: http://www.informatics.jax.org/searches/Phat.cgi?id=MP:0000743
